glycogen storage disease I
Homo sapiens, GenCC gene-disease validity submissions

Identifier: MONDO:0002413

Genes (1):
- G6PC1 (glucose-6-phosphatase catalytic subunit 1): definitive (autosomal recessive, ClinGen) PMID:8640227 PMID:8739966
